Organism: Homo sapiens
Source: miEAA, NPInter precursor

microRNAs (2):
hsa-mir-196a-2 hsa-mir-98

microRNA set: AC025171.1
